ATAXIA-TELANGIECTASIA-LIKE DISORDER
Homo sapiens, DisGeNET, all sources

UMLS: C1858391
Class: Disease or Syndrome

Score 0.3 or more (2):
MRE11, PCNA

Score below 0.1, mostly text-mined (10):
ATM, NBN, SETX, BRCA2, H2AX, LHCGR, RAD50, APTX, NLRP2, PDIK1L
